plasma cell differentiation
Canis lupus familiaris, Gene Ontology annotations

The process in which a B cell acquires the specialized features of a plasma cell. A plasma cell is a lymphocyte which develops from a B cell and produces high amounts of antibody.

Identifier: GO:0002317
Parent terms: is a mature B cell differentiation involved in immune response
Aspect: biological process
Evidence codes: IEA electronic annotation

Genes annotated directly (1):
- NFKBIZ (NFKB inhibitor zeta): involved in, IEA
